# negative regulation of endoplasmic reticulum calcium ion concentration

Organism: Mus musculus
Source: Gene Ontology annotations
Aspect: biological process
Evidence codes: IBA biological aspect of ancestor; IEA electronic annotation; IGI genetic interaction; IMP mutant phenotype; ISO sequence orthology

Any process that decreases the concentration of calcium ions in the endoplasmic reticulum.

Genes annotated directly (6):
- Tgm2 (transglutaminase 2, C polypeptide): involved in, IMP PMID:24349085; IEA; ISO
- Atp2a1 (ATPase, Ca++ transporting, cardiac muscle, fast twitch 1): involved in, IEA; ISO
- Bax (BCL2-associated X protein): acts upstream of or within, IGI with Bak1 (occurs in fibroblast) PMID:15613488
- Bak1 (BCL2-antagonist/killer 1): acts upstream of or within, IGI with Bcl2 (occurs in fibroblast) PMID:15613488; IGI with Bax (occurs in fibroblast) PMID:15613488
- Rap1gds1 (RAP1, GTP-GDP dissociation stimulator 1): involved in, ISO
- Thada (thyroid adenoma associated): involved in, IBA; IEA; ISO

Identifier: GO:0032471
Synonyms: endoplasmic reticulum calcium ion concentration reduction; ER calcium ion concentration reduction; reduction of calcium ion concentration in endoplasmic reticulum; reduction of calcium ion concentration in ER; reduction of endoplasmic reticulum calcium ion concentration; reduction of ER calcium ion concentration
Parent terms: is a endoplasmic reticulum calcium ion homeostasis
